# NCOA3 (nuclear receptor coactivator 3)

Organism: Homo sapiens
Source: TFLink, small-scale evidence

Targets (8):
- BCL2 (BCL2 apoptosis regulator): chromatin immunoprecipitation assay, inferred by curator [ReMap, TRRUST]; PMID 22213475, 29087512, 29126285
- BRCA1 (BRCA1 DNA repair associated): inferred by curator [TRRUST]; PMID 21914189, 29087512
- EPO (erythropoietin): inferred by curator [TRRUST]; PMID 29087512, 20368990
- EPX (eosinophil peroxidase): inferred by curator [TRRUST]; PMID 29087512, 20368990
- ERBB2 (erb-b2 receptor tyrosine kinase 2): chromatin immunoprecipitation assay, inferred by curator [GTRD, TRRUST]; PMID 10991938, 29087512, 27924024
- MMP10 (matrix metallopeptidase 10): inferred by curator [TRRUST]; PMID 18162290, 29087512
- MMP7 (matrix metallopeptidase 7): inferred by curator [TRRUST]; PMID 18162290, 29087512
- PLAC1 (placenta associated 1): chromatin immunoprecipitation assay, inferred by curator [GTRD, TRRUST]; PMID 24304549, 29087512, 27924024
